# B.alapapp

Organism: Caenorhabditis elegans
Source: Alliance of Genome Resources curated wild-type expression

Cell of male proctodeum, post-embryonic pedigree B.alapapp.

Genes expressed here (1):
- lin-29 (C2H2-type domain-containing protein;Zinc finger transcription factor lin-29): (Nematoda Life Stage, immunohistochemistry) PMID:9986728

Identifier: WBbt:0004833
Parent terms: is a proctodeal cell
